# platelet activation (III) (M42)

Organism: Homo sapiens
Source: Blood transcription modules (Li and others, 2014)

Genes (10):
LYN, GNA15, PLCG2, LCP2, GNAQ, PIK3R5, VAV1, FCER1G, COL1A1, SYK
